Organism: Xenopus tropicalis
Source: Alliance of Genome Resources disease annotations
Evidence codes: IEA electronic annotation

Associated genes (6):
- pdgfra (platelet derived growth factor receptor alpha): marker via orthology, IEA based on Pdgfra (Rno)
- pdpn (podoplanin): marker via orthology, IEA based on Pdpn (Rno)
- pdgfb (platelet derived growth factor subunit B): marker via orthology, IEA based on Pdgfb (Rno)
- pdgfrb (platelet-derived growth factor receptor, beta polypeptide): marker via orthology, IEA based on Pdgfrb (Rno)
- pdgfa (platelet derived growth factor subunit A): marker via orthology, IEA based on Pdgfa (Rno)
- nop14 (NOP14 nucleolar protein): implicated via orthology, IEA based on NOP14 (Sce)

Disease: oligohydramnios
A placenta disease that is characterized by a deficiency of amniotic fluid sometimes resulting in an embryonic defect through adherence between embryo and amnion.
Identifier: DOID:12215
Synonyms: antepartum oligohydramnios; oligohydramnios - delivered
Parent terms: is a placenta disease; is a Pregnancy Complications
